# store-operated calcium channel activity (GO:0015279)

Organism: Homo sapiens
Source: miEAA, GO Annotations indirect mature

microRNAs (271):
hsa-miR-664a-5p, hsa-miR-520c-3p, hsa-miR-6807-5p, hsa-miR-6787-3p, hsa-miR-3130-5p, hsa-miR-378a-5p, hsa-miR-8069, hsa-miR-6858-3p, hsa-miR-19a-3p, hsa-miR-150-5p, hsa-miR-658, hsa-let-7a-5p, hsa-miR-4770, hsa-miR-302b-3p, hsa-miR-4708-5p, hsa-miR-4534, hsa-miR-593-5p, hsa-miR-6504-3p, hsa-miR-3652, hsa-miR-541-3p, hsa-miR-2681-3p, hsa-miR-4531, hsa-miR-6131, hsa-miR-4639-3p, hsa-miR-3198,
hsa-miR-3194-3p, hsa-miR-302d-3p, hsa-miR-520g-3p, hsa-miR-6769a-5p, hsa-miR-6513-3p, hsa-miR-3922-3p, hsa-miR-122-3p, hsa-miR-367-3p, hsa-miR-4695-3p, hsa-miR-548z, hsa-miR-526b-3p, hsa-miR-6836-3p, hsa-miR-6504-5p, hsa-miR-939-3p, hsa-miR-527, hsa-miR-6878-3p, hsa-miR-1247-3p, hsa-miR-6778-3p, hsa-miR-4485-5p, hsa-miR-4671-3p, hsa-miR-5589-5p, hsa-miR-3926, hsa-miR-3176, hsa-miR-1251-3p, hsa-miR-150-3p,
hsa-miR-520h, hsa-miR-4267, hsa-miR-3940-3p, hsa-miR-335-5p, hsa-miR-5684, hsa-miR-4252, hsa-miR-3135b, hsa-miR-6848-3p, hsa-miR-576-3p, hsa-miR-619-5p, hsa-miR-5697, hsa-miR-4786-5p, hsa-miR-4491, hsa-miR-6744-3p, hsa-miR-26a-5p, hsa-miR-93-5p, hsa-miR-4313, hsa-miR-6508-3p, hsa-miR-508-5p, hsa-miR-130b-3p, hsa-miR-1225-3p, hsa-miR-363-3p, hsa-miR-6088, hsa-miR-6749-3p, hsa-miR-1245a,
hsa-miR-466, hsa-miR-4482-5p, hsa-miR-1260a, hsa-miR-6514-5p, hsa-miR-6735-3p, hsa-miR-744-3p, hsa-miR-192-5p, hsa-miR-129-5p, hsa-miR-571, hsa-miR-8057, hsa-miR-615-3p, hsa-miR-3666, hsa-miR-32-5p, hsa-miR-181a-2-3p, hsa-miR-4640-5p, hsa-miR-654-5p, hsa-miR-484, hsa-miR-3941, hsa-miR-4794, hsa-miR-4799-5p, hsa-miR-196a-5p, hsa-miR-25-5p, hsa-miR-5693, hsa-miR-3190-5p, hsa-miR-1228-3p,
hsa-miR-7161-5p, hsa-miR-6822-3p, hsa-miR-1307-3p, hsa-miR-575, hsa-miR-302c-3p, hsa-miR-101-3p, hsa-miR-5683, hsa-miR-372-3p, hsa-miR-4423-5p, hsa-miR-4657, hsa-miR-6506-5p, hsa-miR-5089-5p, hsa-miR-4265, hsa-miR-500b-3p, hsa-miR-1281, hsa-miR-548d-3p, hsa-miR-17-5p, hsa-miR-301b-3p, hsa-miR-6509-3p, hsa-miR-1185-2-3p, hsa-miR-4295, hsa-miR-6879-3p, hsa-miR-3663-5p, hsa-miR-8079, hsa-miR-4789-3p,
hsa-miR-518a-5p, hsa-miR-92b-3p, hsa-miR-106a-5p, hsa-miR-6769b-5p, hsa-miR-6505-3p, hsa-miR-197-3p, hsa-miR-520a-3p, hsa-miR-6736-3p, hsa-miR-26b-5p, hsa-miR-1233-3p, hsa-miR-122-5p, hsa-miR-1295b-3p, hsa-miR-4482-3p, hsa-miR-1304-3p, hsa-miR-92a-3p, hsa-miR-1185-1-3p, hsa-miR-3064-5p, hsa-miR-498-5p, hsa-miR-520b-3p, hsa-miR-640, hsa-miR-6791-3p, hsa-miR-1539, hsa-miR-4726-5p, hsa-miR-4701-5p, hsa-miR-877-3p,
hsa-miR-1912-3p, hsa-miR-520e-3p, hsa-miR-766-3p, hsa-miR-4470, hsa-miR-562, hsa-miR-6890-3p, hsa-miR-140-3p, hsa-miR-106b-5p, hsa-miR-16-5p, hsa-miR-4772-3p, hsa-miR-4438, hsa-miR-320a-3p, hsa-miR-29b-2-5p, hsa-miR-519d-3p, hsa-miR-20b-5p, hsa-miR-196b-5p, hsa-miR-548u, hsa-miR-1295b-5p, hsa-miR-3664-5p, hsa-miR-4676-5p, hsa-miR-6794-3p, hsa-miR-655-5p, hsa-miR-548bb-3p, hsa-miR-4755-3p, hsa-miR-7703,
hsa-miR-4653-3p, hsa-miR-4638-5p, hsa-miR-661, hsa-miR-1289, hsa-miR-186-5p, hsa-miR-4430, hsa-miR-454-3p, hsa-miR-6790-3p, hsa-miR-620, hsa-miR-6843-3p, hsa-miR-5691, hsa-miR-548s, hsa-miR-219a-1-3p, hsa-miR-512-3p, hsa-miR-4509, hsa-miR-7151-3p, hsa-miR-548ac, hsa-miR-33a-5p, hsa-miR-500a-3p, hsa-miR-302a-3p, hsa-miR-891a-3p, hsa-miR-4672, hsa-miR-18a-5p, hsa-miR-6499-3p, hsa-miR-4757-5p,
hsa-miR-149-5p, hsa-miR-6773-3p, hsa-miR-4662a-5p, hsa-miR-19b-3p, hsa-miR-4744, hsa-miR-299-3p, hsa-miR-324-3p, hsa-miR-760, hsa-miR-1913, hsa-miR-10a-5p, hsa-miR-4643, hsa-miR-1976, hsa-miR-5591-3p, hsa-miR-6814-5p, hsa-miR-4668-5p, hsa-miR-3193, hsa-miR-564, hsa-miR-6501-5p, hsa-miR-1224-3p, hsa-miR-548h-3p, hsa-miR-6515-3p, hsa-miR-660-3p, hsa-miR-504-3p, hsa-miR-143-3p, hsa-miR-582-5p,
hsa-miR-5698, hsa-miR-25-3p, hsa-miR-1260b, hsa-miR-5001-3p, hsa-miR-3133, hsa-miR-139-3p, hsa-miR-33b-5p, hsa-miR-6805-3p, hsa-miR-1270, hsa-miR-215-5p, hsa-miR-4309, hsa-miR-4793-3p, hsa-miR-301a-3p, hsa-miR-130a-3p, hsa-miR-3186-5p, hsa-miR-7159-3p, hsa-miR-4296, hsa-miR-589-3p, hsa-miR-367-5p, hsa-miR-4436b-5p, hsa-miR-92a-2-5p, hsa-miR-124-3p, hsa-miR-8087, hsa-miR-3178, hsa-miR-4731-5p,
hsa-miR-4322, hsa-miR-7847-3p, hsa-miR-32-3p, hsa-miR-186-3p, hsa-miR-143-5p, hsa-miR-215-3p, hsa-miR-6829-3p, hsa-miR-8055, hsa-miR-4294, hsa-miR-20a-5p, hsa-miR-2276-5p, hsa-miR-10b-5p, hsa-miR-302e, hsa-miR-221-3p, hsa-miR-767-5p, hsa-miR-6722-5p, hsa-miR-6821-3p, hsa-miR-1267, hsa-miR-373-3p, hsa-miR-520d-3p, hsa-miR-8082
